Irf4 (interferon regulatory factor 4) (part 4 of 4)
Mus musculus, TFLink, small- and large-scale evidence

Targets, continued:
Pigq, Dedd, Ehbp1, Zfp110, Crisp3, Flot2, Glrb, Nlrp1b, Slc25a53, Kansl2, Akr1b10, Whr1, Csmd3, Ubac2, Bicd2, Smpd2, Rbbp4, Abi1, Fbxo48, Gfus, Abca14, Dhx36, Hcls1, Krabd3, Prpf3,
Plch2, Traj6, Csn1s2a, Rcan3, Afp, Fgd6, Wfdc10, Trp53bp2, Wwp1, Fzd4, Spock1, Hoxd8, Naa16, Ccbe1, Ogfod3, Cdk2ap2, Pnpla3, Gimap4, Sidt1, Zfp456, Wnk1, Ndfip1, Ptdss1, Plxdc1, Or12j3,
Ifit3b, Tpm1, Prdm12, Cnnm3, Pigb, Fxr2, Gm28036, Slc25a12, Foxj2, Kif18b, Stx18, Sipa1, Trmt10b, Trappc3l, Pnpla2, Kcnab3, Pde9a, Calb1, Ccdc85c, Slfn3, Gnpda1, Polr1b, Olfml2b, Pals1, Kbtbd7,
Ficd, Rab40c, Hoxa3, Zdhhc15, Timm13, Tnnt1, Tnp2, Rab11fip2, Sdc3, Daxx, Gm20390, Plxna2, Nup153, Rbks, P2ry12, Trmt61a, Snx9, Trp53, Nipsnap3a, Actr6, Tigd5, Dact3, Plekho1, Sumo2, Trappc14,
Clptm1l, Ssna1, Snn, 9130230L23Rik, Extl3, G6pdx, Zfp971, Ccr1, C1s1, Rpl8, H2-T5, Nup188, Rab32, Tut1, Acad10, Chka, 4930404H24Rik, Gm26938, Fosb, Bnip1, Txndc17, Coasy, Eif4e, Zfp473, Rab3d,
Ca11, Dalrd3, Coro1b, Sh2d5, Ncbp2as2, Rrp7a, Eif3a, Gm4952, Cblb, 4930519P11Rik, Inka2, Mxi1, Tubb6, Mtx1, Cetn4, Gm13547, Zfp995, Snrnp35, Plaur, Nfe2l1, Syt2, Clpb, F8, Ap1g1, Mtor,
Agfg1, Wdr89, Ndufb3, Igsf8, Herc3, Lpcat3, Pex11b, Topors, Gla, Pvr, Dennd11, Serpine1, Smim7, Galnt12, Abhd17c, Gm20518, Isca2, Rab3a, Prpsap2, Rrn3, Synj1, Sfmbt1, Mastl, Or2y1, Adam25,
Zmym6, Usp14, Ube2k, Syt17, Paxip1, Aldh7a1, Tmem200b, Bbs12, Ift56, Nudt2, Ubtd1, Nup214, Glrx5, Hacl2, Ctdspl2, Zfp689, Phxr2, Sarm1, Gm20489, Gramd4, Flad1, Niban1, Bag5, Acat1, Serp2,
Spc24, Cux1, Itgal, Xpr1, Diablo, Ccndbp1, D330020A13Rik, Dynlt4, Matr3, Wsb1, Rasgrf2, Cdca7, Fancd2, Spag1, Fh1, Gmcl1, Nsrp1, Gtf2e1, Slc6a4, Celf2, Igkv14-130, Pprc1, Mfsd1, Nfkbid, Prdm10,
Il21, Stk31, Eef1d, Hcn4, Bckdk, Ctu1, Spata6l, Lct, Tma7, Dusp3, Dennd5b, Bcl6b, Dnajc14, Mdfic, Decr1, Ppp1r16a, Cep19, Gpsm2, Adcy7, Atp23, Gm13889, Caskin2, Kmt2d, P2rx5, Cga,
Adprm, P2rx7, Pcgf3, Slc30a1, Ubr4, Lhfpl5, Rapgef1, Col27a1, Psma3, Rtkn, Atp5f1c, Nkpd1, Arhgef37, Ablim3, Mgat2, Hexd, Nme2, Tspan15, Ddhd1, Map4k5, Camsap2, Numbl, Cndp2, Mef2b, Cfap263,
Anp32b, Atg9a, Trgj2, Apcs, Ccdc192, H1f5, Kptn, Naglu, Heatr5b, Gzmb, Tc2n, Pxdc1, Aak1, Il10ra, Gbx1, Hdgfl2, Myo5a, Nr1h2, Lamc2, Rnf44, Plekhh1, Arid5b, Timm23, Fgfr1, Bltp1,
Yy2, Trir, Lctl, Mdk, Lrrc31, Slc6a9, Pgd, Spidr, Gpr157, Hspa9, Ino80e, Atp6v1g1, Lst1, Noazfp, R3hdm2, Uevld, Cdca7l, Recql5, 1700010I14Rik, Bsg, Pcmtd1, Dap3, Sfxn5, Lrch3, Arl16,
Cops7b, Magohb, Anxa11, Mvd, Gm16181, Klhl2, Or6e1, Gtf2a1, Bckdha, Lnx2, Schip1, Prr18, Nf1, Ap2m1, Eml4, Kash5, Ephb4, Ell2, Katna1, Txnl1, Tmem18, Ciao1, Bin3, Adra1d, Nomo1,
Mospd1, Fancl, Myh11, Zfp420, Map3k12, Irf8, Ppie, Traj7, Iglj3p, Sf3a1, Pla2g2e, Pgm2l1, Slc60a2b, Sema4f, Gng11, Itgb7, Gm11042, Dab2ip, Osgep, Ncapd2, Tmem150a, Galk2, Zmynd8, Adgrg1, Rpl4,
Fen1, Sh3rf1, Ifitm2, Kantr, Eeig2, Mettl5, Rbm7, Slc29a2, Hirip3, Ylpm1, Zfp948, Rbbp5, Zfp74, Hspa8, Serpina3g, Irf3, Hmgn2, Cgnl1, B3gnt3, Areg, Tank, Dipk1b, Ar, Egr2, Golim4,
Aprt, Lbh, Dnajc2, Cr1l, Sfxn2, Btaf1, Ndufc2, Ca14, Izumo4, Mocos, Ifitm6, Thumpd1, Fam151b, Hrh4, Tomt, Trbv21, Ccdc43, Rad18, Coro7, Plekha4, Nudt12, Tff3, Bmp7, Rgcc, Slc37a3,
Cdkl3, Pcdhgc3, Plekha5, Cops2, Plekha6, Utp15, Gimap7, Carmil1, Septin3, Cd200r3, Traf3, Pcdhga1, Fuca1, Zfand2b, Cox10, A930033H14Rik, Stag2, Fbxo11, Rgs12, Zfp329, Eif6, Lyset, Paip2, Ccr7, Kcnn4,
Vps26c, Stx12, Nhlrc1, Mtmr2, Gchfr, Ntrk3, Ece2, Twsg1, Arf6, Calhm1, Snap23, Pim3, Commd1, Rassf4, Clic1, Prpf19, Zbtb3, Cbx5, L3hypdh, Zfp438, Hpse2, Tulp3, Hbq1a, Rilpl2, Orc2,
Ppp1r7, Cyc1, Mettl13, Kifap3, Gamt, H2-M3, Sapcd2, Dad1, G3bp1, Emc1, Fbxo45, Gatd3a, Abcf2, Uba52, Hspg2, Mapk11, Klf3, Kmt5c, Lpin2, Hoxc10, Scg3, Uts2b, Bud13, Nol7, Stk38,
Lmna, Slc60a2a, Hspb1, Sp140, Sap30bp, Ltbp1, Mrps18a, Bard1, Mthfd2l, Airim, Arid3c, Hebp1, Mrps30, Gm26965, Rab11fip5, Armc1, Syk, H2ac21, Prcc, Ankrd9, Sfxn1, Tsr2, Hmx3, Nenf, Nrm,
Thrb, Gda, Fbxl6, Lig3, Zfp1006, Pheta2, Zfp35, Eif4h, Casp8ap2, Recql4, Fam187b, Prox1, Grhl2, Slc41a2, Pon3, Il24, Pheta1, Slc25a27, Nhsl1, Mlana, Cyb5d1, Ccnj, Ksr1, Tnrc18, Zxdc,
Gtf2f2, Oser1, Brwd3, Gpatch11, Tmem170b, Donson, Polr2e, Fkbp10, Hsf2, Tmem35a, Eda, Dtx3, Rpf2, Otos, Eif3h, L2hgdh, Dhx32, Dock6, Srrm2, Zfp9, Rasal2, 2610008E11Rik, Ccny, Dnajb12, Rprd1a,
Smim29, Dcun1d4, Rims2, Prkag3, Hnrnpk, Snupn, Pbx4, Ap1s3, Wdtc1, Nub1, Ndufa13, Dnajc11, Mrnip, Insyn2b, Fhod3, Smurf2, Pkm, Spo11, Kalrn, Dnmt3a, Ahctf1, Spata13, Gpr63, Ramp2, Atxn7l3b,
Pou4f1, Zfc3h1, Cdkn2a, Dhdh, Ctsa, Cibar2, Batf, Nr4a3, Trim30d, Huwe1, Gcc1, Il7, Primpol, Slc17a3, Nipal2, Ehmt2, Trpm5, Mtco1, Cops4, Sra1, Tarbp1, Cdk16, Zfp287, Cd52, Ivd,
Trim11, Katnbl1, Chst2, Khdc1a, Abcd4, Ppm1e, Tnfaip6, Nrtn, Shb, Cyb561d1, Angptl2, Mpp7, Naa35, Plxnc1, Sit1, Tmem278, Sgk3, Pdzd2, Kcnj4, Wdr18, Iars1, Tbcel, Ubxn11, Igkv1-133, H2-K1,
Lin52, Gpc5, Fam3a, Cyp46a1, Pcdhga5, Gm9925, Pi4k2a, Cd24a, Pex11g, Sdf2l1, Klhl7, Cox20, Trim12a, Crabp2, Tpm3, Tagln2, Cript, Aar2, Dhps, Akap1, Sting1, Slc25a1, Sars1, Tmc6, Dars1,
Unc79, Inip, Ggt7, Ctla2b, Dydc1, Fkbp4, Spice1, Tpt1, Rab35, Trp53rkb, Rad9b, Lrrc45, Oip5, Tpm4, Usp12, Ncoa5, Sbk2, Cks2, Gstcd, Snx21, Rps5, Brd8, Sumf1, Rasal1, Ss18l1,
Ttf1, Nme4, Ifnk, Haao, Ints2, Snapc4, Gas7, Ager, Rhof, D2hgdh, Katnb1, Kif7, Ptger4, Pard6a, Sp1, Slc39a1, Notum, Lingo4, Ubash3a, Mindy3, Tubgcp4, Grik4, Ncs1, Gm20696, Meis2,
Rhobtb3, Tmem161b, Nlrc3, Mrpl1, Igkv2-112, Gosr2, Washc4, Map3k11, Sergef, Gm17349, Acvr1c, Kcnq2, Tubb2a, Igkj2, Atp5pf, Dnah11, Rhoh, Gab2, Slc30a2, Mindy4, Mansc1, Spin1, Gpn3, Kat6a, Ankrd34a,
Slc31a1, Cytip, Ss18l2, Psmg3, Akap12, Pus1, Slc39a6, Abcb6, Zfp867, Cbr1, Epo, Rcor2, Rab3gap2, Nemp2, Traj52, Asf1a, Klra1, Faim, Rftn1, Arhgef19, Gm44503, Slc11a1, Atxn10, Celf3, Glmn,
Tns1, Vps25, Syne1, Xpo7, Ppp1cb, Supt5, Tmem238, Nedd9, Sned1, Vps50, Entpd3, Zfp335, Spopl, Myb, Arfgap2, Vhl, Elp5, Efna1, Icos, Grsf1, Zdhhc2, Rbm42, Dnajc30, Sik2, Cnpy2,
Mbd5, Serpinb9, Ppp2r5c, Dnajc8, Sik3, Dach2, Lemd2, Lig1, Secisbp2l, Cep164, Dtl, Ccdc146, Zyx, Prkaca, Atp1b3, Trappc6b, Zfp85, Tpgs2, Masp2, Ttyh3, Tmem201, Ccdc17, Adam19, Lck, Gm6658,
Tigd3, Mettl28, Exoc1, Axin2, Alkbh7, Leprot, Elovl2, Stip1, Henmt1, Sardh, Apaf1, Enc1, Senp2, Arl6ip1, Gmpr2, Slc25a45, Rasa4, Repin1, Rnf103, Arsk, Xylt1, Tmeff1, Unc50, Map3k20, Sdccag8,
Vma21, Trpm8, Sbds, Net1, Glrx2, Vegfc, Dph5, Ahrr, Celf5, Plaa, Hspb9, Wasf1, Camta1, Lama3, Lipt1, Kat2a, Mgll, Epha1, Atp6v0d1, Stk33, Pex12, U2af2, Gale, Lrrc59, Ccdc163,
Coq7, Dbr1, Tgm2, Pts, Ahi1, Adck5, Ckmt1, Dipk2a, Ankmy2, B230307C23Rik, Tm7sf2, Gm16253, Slc7a11, Smarcd2, Gatad1, Mrpl44, Slk, Rpp14, Chordc1, Stat6, Hsd17b4, Ift27, Acap1, Ciao3, Cog3,
Actr1b, Elmo1, Gm8369, Tpk1, Scai, Best1, Rpl7a, Tdrd7, Nt5c2, Ccdc61, Xrcc5, Gen1, Ddx46, Or5af1, Scrn2, Nudcd2, Zfp235, Slc35a2, Eif2s1, Pdcd2, Pex5, Tmem86a, Klhdc8b, Tmtc4, Pcdh17,
Hectd1, Lamb2, Klhl20, Eml3, Slc25a16, Mrgbp, Arhgap33, Git2, Rnf32, Ggnbp1, Pdcd4, Cd44, Cbln3, Or8g37, Gnpda2, Rtraf, Mrpl38, Nans, Tmem234, Dcun1d5, Tmed9, Dmd, Higd2a, St3gal4, Rasgef1a,
Psma7, Pcdhgb6, Alg6, Arf1, Klhdc4, Ppp2r5e, Pla2g4f, Disp1, Hnrnpa3, Pctp, H2az2, Tceanc2, Cep128, Strip1, Mfsd2a, Tgfb1, Ank, Cdc123, Mis18bp1, Nsmce4a, Kcnt1, Gimap8, Il3, H6pd, Man2a2,
Uqcr11, Thap11, Ccpg1, Bet1l, Mtmr14, Zcchc2, Ten1, Enah, Proser1, Ogg1, Rnf144a, Gkn1, Pyurf, Zfp623, Nubp1, Ptges3, Nadk, Clec16a, Mat2b, Polr2i, Scel, Ptp4a3, Bhlha15, Seh1l, Doc2a,
Mims1, Cbx6, Lrrc56, Parp9, Fbxl17, Egr3, Dmwd, Arhgef39, Clip2, Ube2d1, Zfp791, Gipc3, Myadm, Abhd4, Nadsyn1, Gsn, Adam10, Cfap157, Tnfrsf26, Syf2, Usp45, Dgka, Lhfpl2, Apod, Depp1,
Spata6, Fem1a, Zfp69, Sesn2, Iglj3, Prss44, Ptgs2, Pank2, Rab3il1, Tlr12, Phospho2, Gpr146, Neil2, Commd10, Kcnh2, Srd5a3, Rps6, Calb2, Ednrb, Ccm2, Mcm6, Htr1b, Gm9945, Fndc3a, Fyttd1,
Cyp51, Ifi27l2b, Nol3, Prag1, Pphln1, Tpm2, Inhba, Capn10, Ndufs7, Gm11992, Ift38, Dbf4, Bcl2l14, Znrd2, Ndufb8, Zcchc10, Ogdhl, Fam227b, Ankrd22, Zfp652, Tstd3, Tufm, Cpne8, Pfkfb4, Abcb4,
Nim1k, Zfp318, Borcs6, Btn2a2, Tor1a, Rab29, Gid8, Jag1, Arl13b, Mdga1, Czib, Tnrc6a, Defb2, Adamtsl5, Setd6, Trip13, Arl14ep, Ccdc138, Gba1, Eef1akmt3, Akt2, Timm21, Ptpra, Sub1, Ctbs,
Lonp1, Ogt, Trpc1, Tha1, Sox6, Kif17, Mier1, Fam98c, Alg8, Mapkapk5, 9130008F23Rik, Actr1a, Stom, Nono, Gcsam, Igkv6-25, Camta2, Pbrm1, Prkacb, Suds3, Slc9a1, Mak, Mnt, Atp1a2, St3gal2,
Ptpn21, Smpdl3b, Sars2, Btbd9, Mtmr11, Atad1, Pdik1l, Emc4, Adprhl1, Stk32c, Gpr75, Fbxl12, Fcgbp, Pwp1, Zfp248, Usp15, Fnta, Rad1, Fam43a, Rab34, Cbx2, Cfap45, Slc10a3, Ifnlr1, Cct8,
Gapvd1, Erc1, Ewsr1, Zfp599, Il2rg, Thtpa, Nkapl, Kdm5a, Enkd1, Tmsb4x, Cnep1r1, Lag3, Map9, Elac1, Nudt14, Kdm4d, Efcab14, 3300002I08Rik, Sytl1, Dolpp1, Tex264, Zfp808, Aff1, Ranbp2, Haspin,
Ebf2, Prickle1, Usp54, Epha3, Slc45a4, Dnajc19, Gemin7, Elavl4, Rnf126, Spred2, H2-Aa, Tbx20, Srm, Ipo4, Hpse, Safb, Adam11, Svip, Cfap184, Siah3, Cdadc1, Upf1, Ggn, Dapk3, Slamf7,
C1rl, Fut10, Tmem167b, Pgrmc2, Mlycd, Psmb5, Trf, Nmt2, Rapgef4, Thpo, Krtap4-16, Antkmt, Or8g4, Ociad2, Cep85, Actl6b, Ago4, Mknk1, Dlx1, Socs5, Eaf2, Ly75, Cbfb, Pip4k2a, Hykk,
Ptpa, Emc3, Dnm3, Zdhhc12, Smim1, Tspan17, Fam171a1, Commd5, Slc41a1, Tmem221, Capza1, Yae1d1, Inpp5b, Zfand4, Rab3b, A430033K04Rik, Mrps9, Ubald1, Cpped1, Mrpl28, Sgip1, Polq, Spag6, Apoo, Tlk1,
Msl2, Nectin3, Dlg2, Fbxo47, Pik3ip1, Bckdhb, Fis1, Lilrb4a, Sema6c, Plk4, Utf1, Polm, Fmo5, Slc30a10, Tspan6, Sorcs2, Bcl2l12, Eef1akmt1, Hspe1, Ddx3y, Tspo, Polh, Wars2, Psmb8, Hnrnpf,
Racgap1, Grap2, Acot9, Rnft2, Cmtm3, Vash1, Dhcr24, Oaz2, Ptges2, Slf1, Tmem268, Ube2f, Atp2b4, Zfand2a, Cth, Pax5, Sdad1, Lcorl, Wrn, Slc35e2, Tmem41b, Ddi2, Klra2, Usp31, Clic5,
Trim35, Baiap3, Pias4, D630036H23Rik, Myo9a, Frs2, Atl3, Zfp143, Dcun1d3, Bbs7, Romo1, Ppp6r1, Adgrf1, Atp2a2, Srsf11, Fbxo10, Adcy9, Magi1, Megf8, Mroh8, Snx16, Taok1, Kiz, Socs2, Cnih4,
Arhgap27, Snx17, Dgat1, Gucy1a2, Rbfox3, Oscp1, Mtr, Prokr1, Ptpn6, Gar1, Exosc4, Nupr2, Ehd4, Mllt6, Zap70, Nfx1, Stpg2, Cebpd, Zswim7, Rnf128, Ubxn6, Cacna1c, Tnks, Slc39a9, Gna13,
Oacyl, Tac4, Nfkbie, G3bp2, Zgrf1, Dennd6a, Pde7a, Tmem127, Esd, Gtf2i, Tsfm, Cd84, Pigo, Tdrd3, Rhbdl3, Crip2, Kif1c, Cpne2, Zbtb37, Zfat, Eny2, Klrk1, Ip6k1, Septin8, Ptgir,
Timm9, Traf7, Sqstm1, Inpp5d, Trib2, Slc35b4, Rtca, Ubxn7, Bcs1l, Gm20695, Yipf6, Ccn1, Ccdc107, Ubald2, Rab36, Zmat2, Rubcnl, Cracr2a, Cyp4f16, Crisp1, Edar, Zpr1, Pink1, Upf3b, Rasd2,
Tomm70a, Ube4b, Laptm4b, Map3k2, St7l, Ppm1h, Galnt6, Bcl7b, Pir, Oasl1, Cep63, Incenp, Anapc4, Ccnyl1, Ryr3, Ccdc80, Saxo2, Akap8l, Nxt2, Slc23a4, Ext1, Rpl31, Cd164, Zfp850, Nxf1,
Mpv17l, Tmed1, Rcor1, Grk5, Rpl26, Eipr1, Tcea3, Tex22, Rccd1, Porcn, Polr3a, Cep55, Uqcc6, Tle2, Pan3, Arl3, Lcor, Rasgrp3, Gramd2b, Abca6, Fmn2, Agpat1, Hspa12b, Fndc4, A930004D18Rik,
Hoxb6, Gli2, Defb36, Syncrip, Tfap4, Nasp, Atp7a, Abcf3, Clk4, Rars1, Kbtbd12, Hs1bp3, Gnat1, Acy1, Ifna1, Lmtk3, Zfp715, Nuggc, Uck1, Dclre1a, Orc5, Sell, Pik3r6, Cachd1, Glb1,
Snx18, Slc29a1, Dclre1b, Slc29a3, Tspan9, Glt6d2, Ddx50, Washc5, Ak1, Tut7, Fam78a, Polr3d, Socs3, Lsm10, Arhgap11a, Mthfd1, Klk9, Vps37a, Zmat1, Nqo2, Tmem50b, Kif13a, Cep152, Tbca, Dcbld1,
Ptp4a2, Crb3, Ints7, Irs1, H2bc12, Jak3, Tamm41, Zfp810, Cgref1, Foxk2, Zfp513, Tpgs1, Clptm1, C1ra, Osbpl7, Zfp579, Clybl, Ttf2, Taldo1, Tmem151b, Trub2, Lzts1, Acadsb, Itm2a, Enthd1,
4931422A03Rik, Or6f2, Rpl36a, Naa40, Slc5a3, Traj3, Mns1, Bcl7a, Kcnip2, Spire2, Zfp277, Nkx3-2, Pikfyve, Cnn3, Eeig1, Fkbp9, Phf21a, Glis2, Bclaf1, B4galnt4, Trim23, Gm14548, Kat5, Ankrd17, Vpreb1b,
Pitpnm1, Mrpl21, Notch4, Ubxn2b, Cbln1, Sri, Fgd2, Glul, B4galnt1, Zdhhc3, Usp24, Dbndd1, Smc4, Npw, Tmem120b, Fbxw5, Zdhhc18, Znrf1, Fstl3, Man2b1, Tex30, Recql, Prps1, Utp23, Fhad1,
Hdlbp, Flii, Nprl2, Cct7, Thsd1, Ccnd3, Arhgap31, Cyb5r1, Rrp15, Tanc2, Gpr35, Ppp2r1a, Ganc, Fgfrl1, Nt5m, Ipo9, Ltbr, Rspry1, Mctp1, Adck2, Asb6, Vps11, Zyg11b, Idh3g, Igkv6-14,
Ift54, Slc45a1, Dhrs4, Park7, Cnih1, Tpx2, Polr3f, Pak6, Trmt11, Smc2, Yme1l1, Csf2, Pik3r1, Ube2ql1, Cdk5rap2, Amacr, Satb2, Ap2b1, Usb1, Far1, Gm10645, Frmd5, Zswim6, Ddb1, Lamp2,
Bclaf3, Cntnap5c, Ankrd46, Ildr2, Map4k1, Gpr137, Capns1, Cnot12, Pex5l, Tmem185b, Zfp933, Meaf6, Smarcd3, Sfi1, Zfp975, Pdcd1, Slc37a4, Mrps27, Yipf5, Zranb3, Scap, Mccc1, R3hcc1l, Naa20, Gjb2,
Erfe, Lxn, Fcor, Or2t47, Ctnnb1, Scfd1, Chadl, C1qtnf5, Or6ae1, Prelid2, Ly86, Ribc1, Isg20l2, 2610021A01Rik, Eya3, Nagpa, Crcp, Trmt6, Impa2, Zfp354c, Fcgr4, Zik1, Rtp4, Clasp1, Gm9776,
Lrmda, Tmem38a, Or52h9, Ccdc191, Nus1, Ppfia2, Wrap53, Stard13, Aplp2, Smim3, Igkv15-103, Ctbp1, Sidt2, Nr6a1, Ctcf, Slc72a1, Slc7a8, Ccdc22, Zfp703, Etl4, Glrx, Xpo5, Zfp637, Zfp663, Fcgr3,
Pin4, Sox5, Zfp961, Psmb7, Ctbp2, Pcgf2, Tnfrsf1a, Pomk, Morf4l1, Gm5148, Zkscan5, Spire1, Haus1, Bmi1, Sf3b2, Pitpnm3, Ndufaf4, Arhgef28, Frmd6, Rgs19, Sumo3, Bcdin3d, Stat5a, Mtmr10, Atxn3,
Slc25a25, Bcl2a1d, Cryba4, Hpn, Id4, Vars1, Slc19a3, Zc4h2, Sack1b, Pkn1, Neu1, Cnih3, Golga3, Zfyve21, Lhpp, Nucb2, Tctn1, Gne, Cactin, Atg5, Zfp784, Zbtb32, Actb, Gabrd, Pole2,
Lrrc28, Prpf8, Nmral1, Micos10, Igkv1-135, Dpcd, Ttll9, Ffar4, Nktr, Glt8d1, Pik3r2, Atp5f1e, Mcee, Hmgcl, Pllp, Zfp523, Cpsf4, Cln6, D630045J12Rik, Aph1c, Slc17a6, Gm9949, Six5, Tlr5, Klhl42,
Zcchc8, Brd1, Ssmem1, Npepl1, Xpnpep3, Nsun6, Pum2, Birc3, Rarres1, Gm20521, Ccdc174, Tnfaip8, Eed, Prkab1, Cast, D030025P21Rik, Chst8, Kazn, Cd82, Atp8b2, Ddx1, Slc44a3, Rab11fip1, Dnajc10, Zfp212,
P4ha1, Cst7, Acot2, Tmem179b, Mef2d, Fhip2b, Usp11, Oma1, Saxo6, 4930558K02Rik, Nudt7, Nip7, Hlx, Ulk1, Rab39a, Hbp1, Zfp568, Entr1, Zscan21, Zfp61, Dync1h1, Psmb10, Ss18, Stard5, Zfp536,
Cdk20, Rad51ap1, Pdcd1lg2, Il1rap, Xiap, Ptpn1, Npm3, Chd6, Psma6, Cyb5d2, Nradd, Zfp324, Gfpt1, Acsbg1, Afg3l2, Fam53b, Ucn, Txlng, Tbata, Lrp10, Tmbim4, Atf2, Cntn2, A230052G05Rik, Cep43,
Plscr3, Cdk17, Gatb, Ndufa8, Ppm1k, Pgap4, Psmb1, Sec16b, Tpra1, Ifnl2, Frzb, Ifi213, Eme1, Rusf1, Zfp455, Casp3, Klhl24, Pafah1b3, Invs, Dhrs13, Ppm1d, Svop, Poln, Ppp1r12c, Ercc6,
Xab2, Cplane2, Mid1, Kif6, Kif20b, Armcx2, Klhl15, Plk3, Cox4i1, Gimap6, Fmc1, Gabpa, Ttc7, Uck2, Btd, Maco1, Mtap, Erh, Yes1, Dcp1a, Fam163a, Agk, Hdgfl3, Gm28044, Timm8a1,
Mipep, Csnk1g3, Srp68, Mrpl34, Trbj1-6, Trim7, Dazap2, Slc6a12, Med14, Plp2, Rfx1, Arl5b, Lat2, Gm6899, Cdh17, Wdr62, Mtnd2, Kcnk6, Rpl22, Lgalsl, Myzap, Arl6ip5, Usp4, Gpx1, Gm20403,
Gid4, Rubcn, Psmd12, Scaf11, Timmdc1, Amd1, Sack1f, Apc, Hrh2, Gm20503, Hexim1, Zc3hav1, Triqk, Fabp3, Nacc1, Actn1, Rbbp8, Lypd1, Ppfia3, Smc5, Ttbk2, Txlna, Dazap1, Ndufb11, Trip12,
Suclg2, Batf3, Rad51d, Isoc1, Mex3c, Pla2g2c, Galnt9, Insl6, Ethe1, Wwp2, Tnfrsf19, Slc25a33, Tspan31, Map2k1, Foxn2, Tbl1xr1, Pttg1ip, Zfp82, Arhgef9, Dek, Bbip1, Pf4, Senp8, Atp6v1d, Fgd5,
Zfp820, Gm10644, Hoxa10, Lysmd3, Fank1, Chsy1, Tmem63b, Fkbpl, Plekhf1, Zfp68, Gm28041, Tmc3, Adprs, Cand2, Klhl6, Ypel2, Trio, Adat1, Cfap299, Ccdc141, Arhgap25, Epop, Efhc1, Pomp, Or2v1,
Araf, Lsmem1, Trappc2, Arid1b, Tmub1, Smc6, Man1c1, Mxra8, Erich2, Lats1, Tnnc1, Rhoa, H1f10, Hmgxb4, Enkur, Pmaip1, Elp3, Colgalt1, Phlda1, Zfp574, Zc3hc1, Sh3kbp1, Arhgap30, Defb21, Pard6g,
Phf7, Gdi1, Hspb7, Rnf187, Msl3, Serpinf1, Lix1l, Atp2c2, Ing2, Nrgn, Caprin1, Chtop, Gbp10, Slc1a1, Cyp4f17, Cdk6, Gpr108, Akirin1, Pigp, Mt1, Dlgap5, Cfb, Zfp583, Usp46, Mrpl23,
Bdh2, Taf9, Ptpn3, Rab22a, Tbkbp1, Zfp692, Pgap2, Pdcd7, Col26a1, Klf13, Zc3h12a, Arrdc1, Trmu, Pcdhb14, Mlf1, Rap1gds1, Tcf20, Nisch, Foxo1, Pias3, Prps1l3, Etfa, Gdi2, Gpank1, Intu,
Ubxn10, Arhgap35, Ccdc14, Ddr2, Endou, Ppfibp2, Syvn1, Rp2, Kpna7, Ankrd48, Pclaf, H2ac6, Arhgef10, Cryz, 4930442H23Rik, Spata45, Csgalnact2, Mfap3, Kbtbd11, Has3, Tmem158, Npr2, Immt, Adcy3, Ift122,
Nufip1, Cryl1, Lgr6, Zmym5, Il4ra, Kank2, Ppp1r37, Azin2, Ptk2, Smim10l2a, Nom1, Ube2q1, Rfk, Hectd3, Tpd52, Spmip2, Coprs, Gprasp3, Tbxas1, Sema3c, Igkv4-59, Foxn3, Tmem125, Cd80, Arf3,
Traj2, Tnfsf11, Gdf1, Ppp1cc, Lratd2, Riox2, Rfwd3, Lta4h, Tlx3, Pimreg, Snrnp48, B4galt5, Gtpbp10, Pot1a, Bahd1, Ndufb6, Lrrcc1, Krr1, Selp, Akr1b1, Trpm7, Ifi30, Pax6, Grid1, Rprd1b,
Pgm2, Csgalnact1, Atg3, Ptp4a1, Nudt13, Hnf1b, Cpsf2, Emid1, Pkp1, Tnfrsf14, Ttc32, Serinc3, Nlrp10, Zfas1, Mical1, Cd79a, Rab42, Pabir2, Sox13, Adss1, Ppp3ca, Pank3, Epb41l4a, Hps3, Scube3,
Zfp90, Large1, Amigo1, Dcaf13, Rnpc3, Mon2, Mab21l3, Arl4a, Dpf3, Rtcb, Frs3, Map3k1, Gtpbp6, Gng12, Ikbkg, Dtx1, Igfbp7, Ndufa9, Rwdd4a, Cyb5b, Stil, Slc25a23, Acads, Skida1, Nabp2,
Api5, Myd88, Traj28, Clcn6, Zwint, Tshr, Clstn3, Gatc, Dkkl1, Zbtb5, Wdfy1, Zhx2, Man1b1, Tap1, Uap1l1, P4ha2, Hsd17b14, Ap5b1, Rnf207, Pofut2, Stk11, Pold3, Zfp493, Sec22a, Gbp11,
Garem2, Padi2, Ttc33, Dtwd2, Sh3bp2, Mul1, Inpp5a, S100a13, Uspl1, Myl9, Epc2, Aldh5a1, Entrep2, Flywch2, Haghl, Alox8, Nup205, Zfp317, A930003A15Rik, Chm, Slc5a6, Vps41, Ercc4, Tnfrsf4, Prdx5,
Gpr137b, Rbm10, Dnajc4, Ogfrl1, Fa2h, Zpbp, Prdm2, Tgfa, Scrn3, Nt5c, Dyrk3, Klk1b16, Piwil4, Tlk2, Heg1, Rhpn2, Slc22a5, Dele1, Zfp984, Slc12a9, Rnaseh1, Vps33a, Il15ra, Gpc1, Yif1a,
Chst10, Jagn1, Impact, Ccl1, Ighv8-5, Commd4, Rabl2, Fbxo28, Hmcn1, Exosc8, Plxna3, Mrpl22, Hic2, Uxt, Btf3l4, Ccdc90b, Mlh3, Ckap2, Stau1, Spsb4, Ywhae, Gpatch2, S1pr3, Ppp5c, Rprm,
Spart, Mrps33, Bin2, Tph2, Tinf2, Jakmip1, Igkv4-55, Zfp799, Ggps1, Renbp, Ankib1, Noxo1, Ccdc57, Traj38, Klrb1f, Zwilch, Anxa5, Prmt9, Adprh, Phb1, Mpeg1, Pex10, Nrp2, Tbpl1, Ifitm3,
Chmp2a, Nyap1, Tmem106c, Poc1a, Mpzl1, Sod1, Tanc1, Mfhas1, Dera, Vkorc1, Eif5b, Cdh3, Rab12, Ephb3, Ddx39a, Kdm5c, Rara, Dock2, Lin37, Ythdf2, Aen, Apex1, Pip5kl1, Rnf26, Prkce,
Polr3gl, Tspan14, A830005F24Rik, Zfp184, Dennd1b, Zbtb1, Npm1, Tm6sf1, Clasp2, Ddx27, Gm9978, Chrac1, Zscan2, Arl5c, Mettl25, Tbc1d7, Mlec, Tmem69, Pars2, Map3k9, Zfp729a, Cux2, Asxl2, Vapb, Gngt2,
Obsl1, Susd4, Ak4, Zfp653, Hnrnpr, Otub2, Samd9l, Cebpb, Pik3ap1, Tgm1, Srsf7, Dnajc27, Mettl27, Cd247, Col14a1, Kdsr, Tlx2, Ino80, Dcaf10, Gtf3c6, Tsn, Pcyox1, Trip11, Apold1, Tmem14c,
Vopp1, Trav15d-2-dv6d-2, Txk, Dvl3, Nat8f4, Maf1, Lrif1, Sertad4, Nf2, Nek5, Dennd1a, Arl6ip4, Pml, Edem3, Lgals9, Kctd2, Maea, Frmpd1, Wdr48, Bpnt2, Catsperg1, Gstm5, Tcp11l1, Abr, Kctd15,
Mybl2, B3galt6, Cox8a, Ak5, Lyzl4, Strap, Gin1, Tmie, Nbea, Saal1, Asap3, Pank1, Map3k3, Sec23ip, Rdh10, Psen1, Snx33, Nt5dc3, Dpm3, Slc9b2, Ppp4c, Zfp526, Exosc5, Zmat5, Ndufv1,
Prdx3, H2ac11, Dcdc2b, Mfn2, Rpl18, Lrrfip2, St6gal1, Slc61a1, Smchd1, A630001G21Rik, Arid3a, Bloc1s1, Aars2, Scyl2, Tcstv6a, Cox7a1, Slc17a8, Sart1, Mboat1, Ccdc126, Mylip, Liat1, Mbnl3, Asph, Myl12b,
Ndufaf5, Ap1ar, Dynlt3, Fcrla, Anks3, Kcnd3, B3gnt8, Atp13a3, Dusp18, Stradb, Hacd2, Ffar2, Itch, Iqcb1, Tbc1d12, Spg11, H2-T13, Nln, Ubr7, Tfam, Crk, Dnase1l1, Vsir, Rmc1, Calm1,
Accs, Abhd5, Szrd1, Gm5617, Cyp1b1, Actr10, Dus4l, Kynu, Stk26, Ifit1bl1, Arhgap45, Rgs7bp, Igkv4-78, Ptprs, Brms1, Rpl11, 9130213A22Rik, Vps35, Parvg, Ncam1, Bfsp2, Tyw5, Dpp4, Runx2, Id2,
Tmed4, Drc12, Ndufs6, Uap1, Osbpl2, Marchf2, Slc16a5, Polr1f, Rasgrp4, Aldh3a2, Dok4, Sik1, Il17re, Smox, Tsr1, Rbm20, Max, Grm8, Lrrc23, Snhg16, Nup43, Commd7, Mgme1, Ddx52, Cmss1,
Med18, Bmp6, Pcp4, Csde1, Ppil6, Mitd1, Stx5a, Ssr2, Epdr1, Aurkaip1, Rrp1, Arhgdia, Plpp2, Zdhhc23, Fam220a, Ttc41, Elapor1, Stam2, Sesn3, Pear1, Vwa2, Zfp12, Socs6, Zfp758, Abcg4,
Kcng4, P2rx3, Kcnj8, Efnb1, Socs1, Abhd8, Metrnl, Mrrf, Psmg2, Brdt, Rag1, Mdh2, Zfyve27, Zfp940, Cdc42ep4, Fam193a, D5Ertd579e, Gm10941, Ythdf1, Tigit, Cfap58, Mxd1, Bcl2l2, Sptlc1, Dus1l,
Usp10, Scg5, Phf13, Xpo6, Efl1, Rad23a, Btbd3, Dop1b, Usp32, Ttc16, Nfe2l2, Col5a1, Cpm, Oas1b, Itm2b, Rab33b, Herc6, Nphs1, Asnsd1, Slc25a51, Bcr, Kctd6, Tmem259, Jmjd1c, Blvrb,
Clec4a1, Myl6b, Wdr90, Ccnh, Ube3c, Sf3a2, Tubgcp5, Abca4, Marchf8, Cchcr1, Gng7, Galnt1, Zfp1008, Zfp516, Mapk9, Rmnd5a, Ccdc167, Ctdp1, Sdhb, Vamp2, Ppfia4, Hmces, Nfyb, Gps2, Gpr45,
Esr1, 4930507D05Rik, Commd6, Icam1, Raly, Pcnx2, Ripor2, Mcmbp, Fignl1, Fam161a, Ndufs5, Pttg1, Cul7, Batf2, Arl4c, Plekhg4, Rrad, Wdr74, Ca8, Tpst2, Oxsr1, Btg3, Ubr3, Nav2, Dnajb1,
Duoxa1, Xrcc2, Stx3, Iqce, Dvl2, Mta1, Naa25, Sav1, Ube2s, Hyi, Tab2, Bmp8a, Zfp286, Serhl, Akip1, Chpf, Mdm2, Chtf8, Hdhd5, St6galnac2, Hsp90ab1, Fbxo17, Pdha1, Minar1, Rap1gap,
Sh3glb1, Dusp7, Traj15, Mybbp1a, Psme4, D630044L22Rik, Fxyd5, Cul9, Champ1, Fam169a, Ern1, Spata32, Igkj5, Zfp101, Rcbtb2, Hhex, Tg, Nherf1, Nckap5l, Scnm1, Satb1, Pkdcc, Eefsec, Smarcc2, Tmsb15b1,
Fmnl3, Timeless, Rpsa, Carf, Eif1a, Minpp1, Snrnp200, Pop7, Kif5c, Polr1c, Mocs1, Cdc14a, D930020B18Rik, Zdhhc5, Sdhaf4, Cish, Kmt5b, Sv2c, Gabarapl2, Nlk, Thumpd3, Pitpnc1, Foxi3, Camk1g, Tmem239,
Alg10, Tgif1, Osgin1, Thumpd2, Psat1, Bud23, Cep89, 2310057M21Rik, Fbxw11, Ptprr, Rragd, Acyp1, Nol8, Zfr2, Zfp661, Scamp4, Trim2, Ddb2, Crls1, Marveld1, Nap1l1, Nrg4, Arap1, Pou2f1, Phxr4,
Zfp319, Phf6, Tmem51, Phyh, Tom1l2, Uba6, Rrm1, Tiam1, Gcgr, Gad2, Foxp4, Fndc3c1, Uba5, Nanos1, Tmem106b, Ube2c, Tnrc6b, Thap12, Eif4a1, Ptbp3, Ubxn1, Parp8, Dhdds, C1qbp, Strn4,
Tmem176a, Tff1, Tlr11, Pkn2, Susd3, Deaf1, Ccdc6, Idh3b, Cip2a, Llgl1, Zbtb14, Tspan3, Gk5, Cdyl2, Cxcr5, Dmac2, Trim45, Cenpa, Sec11c, Nectin1, Nek2, Wdr7, Togaram2, Brix1, Mecr,
Ankfy1, Actr5, Arpc1a, Nrxn2, Tbc1d19, Rp9, Lsm2, Plxnb1, Traj13, Soat2, G430095P16Rik, Prrt2, Rmdn3, Nol11, Gsc2, Cd5, Lhx1, Wdr76, Fam133b, Uri1, Vps8, Rplp2, Tgtp2, Gng2, Slc35e4,
Rnf31, Lipa, Vps13d, Inppl1, P4hb, Abcd3, Snf8, Efnb2, Epn2, Slamf8, Zfand6, Mtnd5, Smad3, 4930550C14Rik, Dhx15, Ano8, Vav1, Rtn4rl1, Fam228b, Ruvbl1, Rpusd1, Irf2bp1, St8sia3, Ccnb1ip1, Sdc1,
Cyp27a1, Cenpb, Pkd1, Zfp7, Nbr1, Irgm1, Gba2, Arsa, Pgls, Slc7a5, Scyl3, Praf2, Gm42674, Ttll12, Drg1, Ccdc33, Slc25a44, Pde6d, Actn3, Tep1, Lamtor2, Yy1, B4galt7, Elovl5, L3mbtl2,
Cd151, Bmpr1a, Eef1e1, Vcp, Map7, Snx24, Ppp2r1b, Rnf181, Ccdc117, Braf, H2ac22, Pigh, Dhx35, Il4, Six6, Cckbr, Urb2, Ccz1, Spns2, Klra17, Zfp512b, Gpr34, Rhot2, Adamts14, Arg1,
Mms19, Tssk5, Abitram, Tspyl4, Tjp2, Col6a2, Ik, Tmem62, Oxsm, Nfkbiz, Mrps22, Frmd4b, Stat5b, Tkt, Bcl2, Jund, Igf1, Stxbp4, Bnip3, Rbm3, Cyb561, Atp5pd, Necap2, Lpxn, Atxn1,
Fastk, Tap2, Camk4, Hnrnpdl, Celsr3, Cacfd1, Sirt7, Atg9b, Rest, Evc, Wscd2, B2m, Rps13, Kctd20, Mmp28, Thap7, Poc1b, Cldn34c1, Cdc42ep1, Etnk2, Syndig1l, Zdhhc4, Polr3g, Brpf1, Atf6b,
Abca17, Spaca6, Slc43a3, Akt1s1, Ndufaf6, Cdc25a, Casc3, Rab7b, Dgkg, Ddt, Mllt3, Fkbp5, Ehf, Prpf40a, Syne2, Tasp1, Med27, Pms1, Ahcy, Vamp1, Smim12, Fah, Ccdc102a, Fads3, Zdhhc8,
Msi2, Rabgap1l, Osbpl10, Rbm41, Fasn, Lrrd1, Pigf, Psmd6, Ppp1r15a, Ubtd2, Orm1, Nck2, Rnf34, Styx, Clpx, Rgs11, Dpm2, Fbxo2, Parp4, Srrm1, Fnbp1l, Ttc1, Hnrnph2, Rbfa, Phlpp2,
Gtf3c4, Tgfb2, Idh2, Rbm14, Rps6kc1, Ppcs, Wdr83os, Mthfd2, Nhp2, Nxpe3, Cep78, Sucla2, Gfi1b, Mmp10, Megf10, Golga4, Zdhhc6, Fbxo32, Dock5, Ado, Mief2, Lage3, Parn, Camkk2, C1qtnf6,
Stag1, Map2k7, Rexo1, Cmpk1, Gtf2ird1, Tfe3, Ip6k2, Pcyox1l, Ptger1, Tgtp1, Rab1b, Eif4a3, Psmc6, She, Ptpn18, Klf4, Rnf122, Fndc7, Zbed4, Ppp2r2a, Maoa, Irgq, Pycr2, Smim10l1, B9d1,
Chga, Pde3b, Tmem117, Tcte2, Ltk, Setbp1, Dnph1, Sacm1l, Gm4841, Ndufa11, Kcnj11, Vmn1r4, Gck, Spata1, Exd1, Smim13, Pip4k2c, Carhsp1, Ndufs1, Mboat2, Dmac2l, Zfp446, Adi1, Tdp2, Kcnk13,
Smim41, Atxn7l2, Siva1, Tex48, Nfat5, Tfr2, Ccn2, Tlr4, Bpgm, Ephx2, Nrde2, Gadd45a, Vps35l, Cadm4, Nphp3, Kat7, Camsap1, Tmem232, Ccdc63, Rras, Fndc3b, Chp1, Tnfaip8l1, Slc8a2, Gca,
Neil3, Psma1, Hyal3, Pbld1, Txndc9, Kbtbd2, Txnrd3, Fam53a, Sem1, Galnt2, Tmem191, Morn4, Zbtb24, Slc17a5, Rraga, Camkmt, Bace1, Olfml2a, Tmem131, Setmar, Lsm5, Cdkal1, Rexo5, Sh3bgrl2, Rnf24,
Acot4, Ino80d, Ldlrap1, Ppa1, Fam171b, Vamp8, C1rb, Usp38, Coa5, Med10, Ighm, Supt16, Tmem243, Fads1, Lrp11, Gtpbp2, Rps24, Ark2c, Pard6b, Phf23, Abcc5, Zbtb12, Ostc, Evpl, Kif11,
Tmem175, Pfdn6, Cdc23, Spr, Hacd3, Dhx30, Nt5e, Prr14, Nicn1, Nipsnap1, M1ap, Ddit4, Nipbl, Ifi27, Magi3, Meltf, Ap3d1, Rabggtb, Cox7a2, Trbv13-1, Tex15, Ptpn5, Ism1, Eral1, Dld,
Tmem59, Evi5, Sac3d1, Ift140, Mn1, Ebag9, Xrcc6, Phf11b, Rbm18, Myo5b, Il17ra, Mertk, Hook2, F2r, Kcnb1, Osbpl8, Pcyt1b, Lrig2, Il6, Hs3st3b1, Tmem208, Zfp760, Scrt1, Gyg1, Timd2,
Rab44, Vpreb1a, Matn2, 1700056E22Rik, Ccdc51, Trappc12, Ptgs1, Rhbdl1, Eif2b1, Cep41, Pde4dip, Guf1, Ilkap, Lbhd1, Dst, Lamtor4, Slc16a1, Gm10160, Actn4, Sh3bgrl3, Clspn, Peak1, Lef1, Prrc2a, Cfap97,
Epas1, Mrpl3, Aqr, Ripk3, Mvp, Pfkl, Ubr5, Lss, Cercam, Trpv4, Fars2, Dpf2, Wdr44, Golga2, Ddx19b, Hsd17b8, Gpatch2l, Gtf2ird2, Srsf5, Brd7, Pitx2, Slc25a17, Vwc2l, Npff, Galt,
Zfp617, Gls2, Nkg7, Hspa2, Hpf1, Setd3, Trbv12-1, Erich3, Cct2, Timm22, Gbp9, Isy1, Marcksl1, Ptgr2, Tnik, Slc2a4, Ifi209, Aste1, Amer1, B3gat3, Ahcyl1, Arhgef3
